GO term: positive regulation of L-leucine import across plasma membrane
Species: Homo sapiens
Database: Gene Ontology annotations
Description: Any process that activates or increases the frequency, rate or extent of L-leucine import across plasma membrane.
Identifier: GO:1905534
Synonyms: positive regulation of L-leucine import into cell; up regulation of L-leucine import into cell; upregulation of L-leucine import into cell
Parent terms: is a positive regulation of organic acid transport; is a positive regulation of transmembrane transport; is a positive regulation of amino acid transport; is a regulation of L-leucine import across plasma membrane
Regulates: positively regulates L-leucine import across plasma membrane
Aspect: biological process
Evidence codes: IEA electronic annotation

Genes annotated directly (1):
- SLC7A5 (solute carrier family 7 member 5): involved in, IEA
